Organism: Mus musculus
Source: Gene Ontology annotations
Aspect: cellular component
Evidence codes: IDA direct assay; IEA electronic annotation; ISO sequence orthology

Genes annotated directly (3):
- Ccnd2: part of, IDA PMID:7739547; IDA PMID:8543804; IEA; ISO
- Cdk4: part of, IDA PMID:7739547; IDA PMID:8543804; IEA; ISO
- Cdkn2d: part of, IDA PMID:7739547

GO term: cyclin D2-CDK4 complex
A protein complex consisting of cyclin D2 and cyclin-dependent kinase 4 (CDK4). Cyclins are characterized by periodicity in protein abundance throughout the cell cycle. Cyclin-dependent kinases represent a family of serine/threonine protein kinases that become active upon binding to a cyclin regulatory partner.
Identifier: GO:0097129
Parent terms: is a cyclin-dependent protein kinase holoenzyme complex
